# insulin-like growth factor binary complex

Organism: Mus musculus
Source: Gene Ontology annotations
Aspect: cellular component
Evidence codes: IEA electronic annotation; ISO sequence orthology

A complex of two proteins, which in animals is 50kDa and consists of the insulin-like growth factor (IGF) and one of the insulin-like growth factor binding protein-1 (IGFBP-1), -2 (IGFBP-2), -4 (IGFBP-4) and -6 (IGFBP-6). The complex plays a role in growth and development.

Genes annotated directly (2):
- Igfbp3 (insulin-like growth factor binding protein 3): part of, ISO
- Igfbp6 (insulin-like growth factor binding protein 6): part of, IEA; ISO

Identifier: GO:0042568
Synonyms: IGF binary complex
Parent terms: is a insulin-like growth factor binding protein complex
